CITRULLINEMIA, TYPE II, NEONATAL-ONSET
Homo sapiens, DisGeNET, all sources

UMLS: C1853942
Class: Disease or Syndrome

Score 0.3 or more (1):
- SLC25A13 (solute carrier family 25 member 13)

Score below 0.1, mostly text-mined (9):
AFP, GGT1, GPT, GGTLC5P, GGTLC3, GGT2P, GGTLC4P, ALB, GPD2
